# protein deneddylation

Organism: Homo sapiens
Source: miEAA, miRPathDB GO Biological process mature

microRNAs (2):
- hsa-let-7c-5p
- hsa-let-7e-3p
